PGAP1 (Homo sapiens): relations recorded in MSigDB transcription factor motif sets

PGAP1 has its expression controlled by HOXA4; LEF1; MEF2A; NF1; NRF1; TCF4.